Organism: Homo sapiens
Source: Rat Genome Database disease ontology annotations
Evidence codes: IAGP association of genotype and phenotype

Genes annotated directly (1):
- SLC45A1 (solute carrier family 45 member 1): IAGP from ClinVar; IAGP from OMIM; IAGP from ClinVar PMID:25741868; 1 more

Disease: INTELLECTUAL DEVELOPMENTAL DISORDER WITH NEUROPSYCHIATRIC FEATURES
An autosomal recessive disorder characterized by moderate intellectual disability, relatively mild seizures, and neuropsychiatric abnormalities, such as anxiety, obsessive-compulsive behavior, and autistic features. (OMIM)
Identifier: DOID:9003344
Synonyms: IDDNPF; SLC45A1-RELATED CONDITION
Parent terms: is a intellectual disability; is a disease of mental health
